HCC70 (part 1 of 2)
Homo sapiens, Harmonizome dataset CCLE Cell Line Gene CNV Profiles

disease: primary ductal carcinoma (Cell Line Ontology, CLO_0003658)

Set type: cell line
Association: gene-cell line associations by copy number variation of gene across cell lines
Measurement: copy number variation by microarray

High copy number (2009):
ZMYND11, PRKX, LOC389906, DIP2C, GPLD1, MXRA5, LINC01546, ARSF, LOC100130992, EBLN1, ECHDC3, USP6NL, LINC00710, SFTA1P, CELF2-AS2, UPF2, PROSER2-AS1, PROSER2, SFMBT2, PRKCQ-AS1, ITIH5, PRKCQ, RPP38, RPP38-DT, ACBD7,
OLAH, PPIAP30, MINDY3, CUBN, ARL5B, NSUN6, ST8SIA6-AS1, HACD1, TRDMT1, SLC39A12-AS1, SLC39A12, VIM, LOC653513, PFN1P2, TUBB8, KLF6, PITRM1-AS1, PITRM1, CACNB2, TAFA5, LINC00700, DNAJC1, COMMD3, SPAG6, LOC100499489,
PTF1A, MSRB2, NMT2, FAM171A1, ITGA8, DIP2C-AS1, MIR5699, EBLN3P, LOC399715, FBH1, ANKRD16, IL15RA, MIR3155B, MIR3155A, RBM17, GDI2, IL2RA, NUDT5, DPH3, OXNAD1, MIR4480, COLQ, MIR4270, METTL6, MIR563,
SH3BP5-AS1, HACL1, LOC283070, EAF1, COL6A4P1, NR2C2, CAPN7, RBSN, FGD5-AS1, MRPS25, SH3BP5, ANKRD28, IDI1, IDI2-AS1, IDI2, GTPBP4, ADARB2-AS1, LINC00200, WDR37, PHYH, MCM10, UCMA, OPTN, CELF2, CDNF,
SUV39H2, HSPA14, PRPF18, BEND7, MIR1265, ITIH2, KIN, ATP5F1C, TAF3, GATA3-AS1, GATA3, DCLRE1C, RSU1, TOMM5, FRMD4A, ZBTB5, POLR1E, SLC6A1, ZCCHC7, DMRTA1, ST8SIA6, LINC01239, ADARB2, PFKFB3, PFKP,
BTD, CDKN2A-AS1, MIR4675, MIR1915, MIR1915HG, SKIDA1, CDKN2B, MTAP, LINC00707, CDKN2B-AS1, CDKN2A, COMMD3-BMI1, BMI1, ARMC3, GRHPR, C10orf67, OTUD1, NRP1, MIR4475, ACBD5, MASTL, YME1L1, LRRC37A6P, ASB13, MIR4476,
MIR4540, FAM95C, ALDH1B1, IGFBPL1, AKR1C8, FAM201A, ANKRD18A, AKR1C3, CALML5, UCN3, CALML3, TUBAL3, NET1, RFTN1, CAMK1D, CDC123, CCDC3, FGD5, TASOR2, SHCBP1L, FAM107B, SPATA31A6, MEIG1, SLC25A51, EXOSC3,
DCAF10, SHB, LAMC2, TRMT10B, FRMPD1, ITGB1, LAMC1, FBXO10, PLXDC2, MIR603, SMG7, SMG7-AS1, NCF2, APOBEC4, ARPC5, LINC00705, AKR1E2, MANCR, AKR1C6P, CCDC174, RNASE4, GJD4, NFX1, AQP7, LYZL2,
AQP3, NOL6, MAP3K8, MTPAP, JCAD, PRTFDC1, THNSL1, ENKUR, KIF5B, NEBL-AS1, AKR1C1, AKR1C2, LARP4B, TEK, REXO6P, LINC00838, ANKRD26, AKR1C4, CNTNAP3, ACTR3BP5, RAB18, PTCHD3, LINC00999, MIR604, DHX9,
NPL, MYO3A, PDSS1, GAD2, FAM238A, APBB1IP, FAM238B, SEPHS1, GPR158-AS1, ARHGAP12, SUGT1P1, ANKRD18B, IFNK, C9orf72, TSEN15, NMNAT2, COLGALT2, FZD8, MIR4683, CHMP5, BAG1, SPINK4, ARHGAP21, MLLT10, GRIP2,
AQP7P3, ELAVL2, PTCHD3P1, LYZL1, EQTN, IFNB1, LOC642929, MIR938, IFNE, IFNW1, IFNA4, IFNA7, IFNA21, IFNA14, MIR31, IFNA17, ZEB1-AS1, PLAA, IFNA22P, IFNA5, LRRC19, KLHL9, IFNA6, NEBL, IFNA2,
IFNA13, IFT74, IFNA8, LINC00701, IFNA1, CDYL2, EDEM3, C1orf21, B4GALT1, APTX, SMU1, DNAJA1, IFNA16, PARD3, MIR31HG, GSTM2, CAAP1, BAMBI, LINC00837, WAC-AS1, WAC, TMEM215, ABI1, EPC1, STAM,
SEPTIN7P9, RGL1, ANXA2P2, PTENP1, SLC6A1-AS1, PRSS3, CREM, CUL2, HACD4, MOB3B, MELK, CCIN, CLTA, GNE, LINC00882, CCDC54, MIR876, C1QL3, HSD17B7P2, ZNF33A, IFNA10, LOC100506422, ZNF37A, PCNP, TRMT10C,
LOC100129055, MKX, ZBTB11-AS1, ZBTB11, RPL24, RNF38, PDCL3P4, CEP97, NXPE3, SLC9A1, NFKBIZ, LOC152225, RPS6, ZEB1, ACER2, COL8A1, GLIPR2, RPA2, PLIN2, TOPORS, TZMP1, RIGI, ACO1, PIP4K2A, ZNF33BP1,
ZNF248, MTRNR2L7, MIR491, MIR4474, GLIDR, CNTNAP3B, MIR873, RECK, PTER, RNF2, NIBAN1, CDC50CP, CIMIP2B, TESK1, MIR4667, CD72, RUSC2, SPAG8, FAM221B, HINT2, TMEM8B, ZNF25, FOCAD, SLC24A2, MIR4473,
OR2S2, CREB3, TLN1, TPM2, CA9, MSMP, NPR2, GBA2, RGP1, HRCT1, SPAAR, OR13J1, MLLT3, TUSC1, RUNX3, ODAD2, LNP1, RRAGA, SCARNA8, SFN, PIGV, ZDHHC18, HAUS6, ARID1A, FAM76A,
IFI6, PPP1R8, SCARNA1, STX12, GPATCH3, GPN2, SNORD121A, UBE2R2, UBAP1, ZPLD1, PTAFR, NDUFB6, RNU11, DENND4C, GMEB1, NBPF9, SPATA31F2P, TOMM70, TAF1L, HTR1D, ID3, E2F2, CLIC4, GTPBP8, HNRNPR,
RPL11, ELOA, ELOA-AS1, MIR378F, GALE, LYPLA2, HMGCL, PITHD1, FUCA1, MDS2, CNR2, SIT1, CCDC107, RMRP, ARHGEF39, ARB2BP, SENP7, MIR3921, ATP8B5P, FANCG, ATOSB, VCP, STOML2, PIGO, DNAJB5,
PHF24, SPATA31G1, IMPG2, DUBR, RMP64, MIR4446, SPICE1, CFAP44-AS1, SIDT1, CFAP44, ALCAM, SAXO1, SNORD99, SNORA61, SNHG12, SNORA16A, SNORA44, CIP2A, RAB42, NR0B2, TAF12, LOC340107, NECTIN3-AS1, SWT1, NECTIN3,
NUDC, KDF1, DCAF12, FGR, UBAP2, SMPDL3B, MED18, ZBED2, SEC61A2, PTGER4, MROH2B, TTC33, RPL37, LOC100506548, SNORD72, CARD6, PRKAA1, PRDM9, CD96, PHACTR4, XKR8, FOXD4, TCEA3, ASAP3, ZNG1A,
THEMIS2, ZNF436-AS1, ZNF436, PLCXD2, RIMOC1, FBXO4, KIF24, MIR567, C3orf52, GCSAM, LOC646719, SLC1A3, DOCK8-AS1, DHTKD1, SLC9C1, NUDT2, DNAJC8, TAGLN3, ABHD10, TMPRSS7, PHLDB2, NIPAL3, RCAN3AS, RCAN3, IL22RA1,
STPG1, IFNLR1, CBLB, GRHL3, LOC284632, GDNF, NIT2, YTHDF2, OR5H6, TTC23L, RAD1, DNAJC21, MIR198, BRIX1, AGXT2, LSP1P3, FSTL1, TBC1D23, MIR4684, C1QB, C1QC, C1QA, EPHA8, TEX46, MIR4253,
MIR3115, EPHB2, KDM1A, LUZP1, PURPL, NUP155, OR5H14, OR5AC2, OR5H1, CPLANE1, NIPBL, OR5H15, MYORG, GABRR3, LRRC58, ALPL, NR1I2, SRRM1, LINC01242, GPR156, GSK3B, UNC13B, TRNAU1AP, CDH9, UPK1B,
B4GALT4, SYF2, ARL6, TMEM45A, TRNP1, TENT5B, HHLA2, DAB2, C9, SVIL, SNHG3, RCC1, MYH15, MIR3152, CMSS1, PMCHL1, FILIP1L, TMEM200B, RETNLB, TRAT1, SRSF4, EPB41, TEX55, NAA50, USF3,
LOC401177, ATP5IF1, ABI3BP, SESN2, BTLA, LOC340113, MIR1976, RPS6KA1, PAX5, TRMT1L, HMGN2, DMRT2, CD200R1L, IRX2-DT, IRX2, CD200R1, PLCXD3, C7, IRX1, AHDC1, LINC00635, SLC35A5, DMRT3, DZIP3, OXCT1,
CD200, NADK2, SKP2, MIR580, LMBRD2, ADAMTSL1, SRSF10, PNRC2, RIOX2, EYA3, FYB1, OPRD1, CRYBG3, RAP1GAP, OR5H2, PRLR, BOC, DRD3, RAI14, LOC100506801, ZNF80, USP48, QTRT2, IFT57, LINC01020,
CAPSL, UGT3A2, UGT3A1, ICE1, SPMIP6, ENHO, DNAI1, FAM219A, WNT4, ZBTB40, CFAP91, COX17, POPDC2, PLA1A, CD86, ARHGAP31, ADPRH, CD80, TMEM39A, TIMMDC1, POGLUT1, ECE1, SRD5A1, MIR4278, TENT4A,
MYOM3, BAHCC1, LINC01018, RICTOR, UBE2QL1, ATP6V1A, LINC02145, MED10, LINC01205, DPPA4, DMRT1, SPATA31F1, GALT, CCL21, CCL19, CCL27, IL11RA, ZDHHC23, CASR, PTPRU, CCDC191, WDTC1, CNTFR, DCTN3, RPP25L,
ATG3, SIGMAR1, ARID3C, CNTFR-AS1, BASP1-AS1, GUCA1C, BASP1, CCDC80, SUB1, NPR3, MECR, BBX, RPL21P28, WDR70, LINC00636, POLQ, EGFLAM-AS4, NDUFB4, RABL3, HGD, GTF2E1, EGFLAM, CFAP90, FASTKD3, LINC01019,
HCLS1, CD47, RANBP3L, CDH12, CNTLN, CDH18, NCMAP, MIR568, IRX4, FAM43B, CAMK2N1, MUL1, LINC01141, SH3GL2, TIGIT, HP1BP3, SH2D5, KIF17, PINK1, DDOST, MIR548AC, NDUFS6, MRPL36, MIR4277, GALNT15,
PDIK1L, LOC646471, MTFR1L, SELENON, PAQR7, AUNIP, SLC30A2, TRIM63, LDLRAP1, MIR3917, EXTL1, DHDDS, STMN1, MAN1C1, LIN28A, PAFAH2, ILDR1, DTX3L, WDR5B, FAM162A, MIX23, CSTA, PARP14, PARP15, NSUN2,
OR5K1, CLDND1, GPR15, OR5K2, CPOX, SLC49A4, ST3GAL6-AS1, LOC100129550, LOC644961, EIF4G3, PLA2G2F, LINC00488, MIR3650, C3orf85, DPPA2, OSMR, GRAMD1C, LDLRAD2, MARCHF11, ADAMTS16, OR5K4, OR5K3, DROSHA, MIR4279, C5orf22,
ADCY2, MTMR12, ZFR, PADI6, PADI4, ZNF622, PDIA5, SEC22A, RETREG1, TAS2R1, CDH6, RCC2, MIR4636, PLA2G2D, MTRR, PLA2G2E, OTUD3, PLA2G2A, MYLK-AS1, HACD2, PLA2G5, ADCY5, SNORD123, SNHG18, MIR4458,
MIR4458HG, SLC15A2, KCNV2, EAF2, STXBP5L, LOC729506, MYO10, LOC442132, MIR4637, OTULINL, FAM110D, TUSC7, ZNF593, MATN1-AS1, ARGFX, MATN1, CNKSR1, CATSPER4, HSPG2, SH3BGRL3, CEP85, ATPSCKMT, ZBTB20-AS1, VWA5B1, CD52,
LOC440700, UBXN11, CRYBG2, PLA2G2C, UBXN10, ALDH9A1, ZNF683, MACO1, PARP9, KPNA1, HSPBAP1, RSRP1, FAM74A3, SPATA31A3, NBPF3, FCN3, SYTL1, CD164L2, MAP3K6, TMEM222, GPR3, ST3GAL6, SEMA5B, DMAC1, OTULIN,
ANKH, LOC100130744, DNAH5, AKR7A2, MYLK, PAGE2, KLHDC7A, LIFR, GUSBP1, PADI1, LINC00583, FBXO40, IGSF21, ACTL8, C6, RNF186, LSAMP, FBXL7, TYRP1, SDHB, VLDLR, VLDLR-AS1, IQCB1, GOLGB1, HTR6,
NBL1, MIR4420, LAPTM5, TMCO4, PADI2, CCT5, MARCHF6, ANKRD33B, ROPN1L, SLC66A1, LOC728613, GSTM1, TTC39B, LOC389705, CER1, PUM3, CDA, MICOS10, CCDC14, MICOS10-NBL1, ROPN1, LURAP1L, EMC1, AKR7A3, MRTO4,
LOC100506730, MIR5002, UMPS, LRRC14B, CCDC127, PLEKHG4B, INSL6, MIR4695, ALDH4A1, TAS1R2, UBR4, DCBLD2, NUP210P1, GAP43, PEF1, COL16A1, PSIP1, DAP, C3orf22, TXNRD3, CHST13, UROC1, ZXDC, CFAP100, ARHGEF10L,
ANKRD30A, CDH10, FGF7P3, CMBL, LDC1P, LOC285692, SEMA5A, KLF15, ALG1L1P, FAM86JP, SDC3, SDHAP3, SNAPC3, FREM1, SDHA, PAX7, PDCD6, MPDZ, MUC13, AKR7L, SLC9A3-OT1, IGSF11-AS1, MIR4456, AHRR, EXOC3-AS1,
EXOC3, CCDC171, SLC9A3, SERINC2, BNC2, SNORD103C, SNORD103B, SNORD103A, SMARCA2, ALDH1L1-AS1, ALDH1L1, SLC41A3, LINC01226, TINAGL1, HCRTR1, GLIS3-AS1, RHCE, MIR4457, CLPTM1L, LPCAT1, ALDH1L1-AS2, TRIP13, NKAIN1, SNRNP40, MIR4254,
UHRF2, IL33, ZCCHC17, CAPZB, SLC6A3, FAM229A, MARCKSL1, TSSK3, BSDC1, MIR548I1, LCK, LINC00879, INSL4, ZDHHC21, RLN1, RAB7A, LINC01235, AK3, CDC37L1, PLPP6, MIR101-2, SPATA6L, RCL1, MIR5704, FABP3,
ITGB5, MIR3134, KALRN, KPNA6, CHCHD6, PADI3, SLC1A1, PLXNA1, ADGRB2, BRD9, ACKR4, LOC653712, PIK3R4, COL6A6, UBA5, CFAP92, NPHP3, ACAD9, GP9, EFCC1, RAB43, TPD52L3, CNBP, NPHP3-AS1, MORC1,
ABTB1, PODXL2, MCM2, TPRA1, ZBTB8B, RANBP6, MIR4665, HDAC1, ACAD11, PUM1, NPHP3-ACAD11, DCDC2B, CCDC28B, EIF3I, IQCC, FAM167B, TMEM234, MTMR9LP, CSMD2-AS1, HMGB4, TXLNA, RHO, H1-8, EFCAB12, MBD4,
ASTE1, MIR5092, HEG1, SLC12A8, IFT122, NUDT16, LOC339874, NUDT16L2P, NEK11, SEC61A1, LOC90246, MIR4635, LOC100506688, NKD2, TRH, TOPBP1, ROPN1B, CDV3, BFSP2, OSBPL11, C1orf94, TMCC1-DT, TMEM50A, TMEM39B, RFX3,
IFFO2, MFAP2, DNAJB8-AS1, DNAJB8, GATA2, GLIS3, H1-10-AS1, HMCES, COPG1, H1-10, KHDRBS1, ATP13A2, CCNY, MLANA, SNORA7B, ERMP1, BRD10, PDZD2, RPL32P3, ISY1, ISY1-RAB43, DNAJC13, MGLL, FNDC5, S100PBP,
PLGRKT, ZNF148, ACP3, KDM4C, FAM86HP, TF, ATP2C1, MRPL3, SNORA58, PLXND1, CD274, RUVBL1, ALG6, DLEU2L, GLDC, ITGB3BP, SLC6A19, TSLIG1, EEFSEC, RPN1, LINC01565, SNX4, EPHA6, PGM1, SLC35D1,
CEP72, IGSF11, SFPQ, FOXD3, C1orf216, NHSL3, RBBP4, CLSPN, YARS1, SYNC, SPOCD1, LINC00466, NCDN, COL6A5, KIAA0319L, SLC6A18, IL23R, IL12RB2, MIR3605, ZBTB8A, SERBP1, SRPRB, PDCD1LG2, KBTBD12, SLC71A1,
HPCA, TMEM54, SLC35A3, SASS6, AGL, TRIM62, AK2, C1orf141, AZIN2, INSL5, DYNLT5, TMCC1, CCDC7, LRRC39, ASB17, GOLPH3, MIER1, DNAI4, IFI44, IFI44L, PTGFR, RPE65, DEPDC1, ZNF362, PSMB2,
TFAP2E, AGO4, TRIO, ZMYM4, RLN2, RIC1, TFG, GPR158, PHC2, RNU5D-1, RNU5E-1, MIR3671, MIR101-1, ZSCAN20, TERT, DBT, PTP4A2, C3orf36, MIR3117, PRKAA2, PLPP3, TRMT13, RNF19B, CSMD2, RAB6B,
RAVER2, DNAJC6, ATG4C, LINC01134, EFCAB7, ANGPTL3, MAP1LC3B, C16orf95, MSH4, SNORD45A, SNORD45C, RABGGTB, SNORD45B, ACADM, DMRTA2, AK4, FBXO31, SLC44A5, SMIM1, GFOD3P, CCDC27, GJB5, GJB4, LRRC47, DFFB,
C1orf174, CEP104, NSUN3, KIAA1217, MIR1262, DNAJB4, DIRAS3, GIPC2, WASF2, WLS, GPX7, ZNF443, LINC00339, AGO1, LINC01194, ZNF658, TACSTD2, IRX3, OMA1, ALG1L2, DHFR2, TPSG1, RNF11, MIR5698, C8B,
CACNA1H, PALMD, C1orf185, MIR553, RTCA, AMOTL2, MIR5095, ADGRL2, SLCO2A1, LOC400548, CIBAR2, FYB2, LINC00311, LOC727710, MIR5093, TPSB2, TPSAB1, TSR3, BAIAP3, GNPTG, UBE2I, TPSD1, KY, ANAPC13, MIR4788,
C1QTNF8, EPS15, CEP63, MIR4794, GADD45A, LEPROT, ADGRG7, ADGRL4, GJB3, GJA4, CEPT1, DRAM2, WDR77, C1orf162, ZZZ3, DOCK7, USP1, L1TD1, KANK4, SSTR5-AS1, SSTR5, ORC1, PRPF38A, CC2D1B, GNG12,
FAM74A1, WRAP73, TPRG1L, SHISAL2A, LINC01160, TP73, LHX8, OSBPL9, GNG12-AS1, FPGT, KLHDC4, SLC7A5, JPH3, CA5A, ERICH3, ZMYM1, CMTR2, STX19, MYSM1, SOX8, TMEM35B, LOC653160, LMF1, CELA3A, DDX20,
INKA2-AS1, BANP, HSD52, INKA2, NFIA, ARL13B, TEKT2, COL8A2, ADPRS, ZYG11A, PLPPR5, COA7, ZYG11B, MIGA1, SGIP1, CRAMP1, ZFYVE9, DNAJA1P5, TTC39A, LINC01346, CDKN2C, USP33, C8A, TRABD2B, NRDC,
MIR761, UNKL, CDC42, PIGK, ZDHHC7, MIR3182, CACHD1, SALL1, CHST4, ZNF19, AGO3, RYK, PDE4B, CYP4A11, TAT, MIR5189, DOCK8, EXTL2, ZFPM1, CHI3L2, DENND2D, OVGP1, MIR4711, LRIF1, KIAA0513,
CD53, CYP2J2, HOOK1, JUN, ATP5PB, C1orf87, TM2D1, DMRTB1, ST6GALNAC3, JUN-DT, SLC25A3P1, PLPPR4, CASC16, OLFM3, TUT4, RAP1A, FUBP1, NEXN, CALB2, LOC643802, MIR551A, IRX6, CYLD, NOD2, ZCCHC14,
CNEP1R1, HEATR3, CYP4X1, ZMYM6, PMFBP1, AKTIP, SNX20, IRX5, CRNDE, CPLANE2, ARHGEF19, ECHDC2, SHCBP1, SNX7, PODN, CYBA, IL17C, MVD, CBLN1, C16orf78, LOC100287036, CIMAP3, PGBP, UOX, SAMD13,
DNASE2B, RPGRIP1L, MAP7D1, TRAPPC3, TMEM204, DAB1, TXNDC12, BTF3L4, KTI12, RAB3B, SLC30A7, MIR3177, JPT2, MARVELD3, DPH5, TMEM236, S1PR1, UQCC4, ROR1, CRISPLD2, LPCAT2, CAPNS2, LINC00919, LINC02911, MMP2,
GPR88, ZNF821, IST1, ATXN1L, DHODH, PKD1L3, SNORD71, SNORA70D, PHLPP2, ZNF23, CCDC78, CIAO3, METRN, HAGHL, ANTKMT, SLC1A7, AP1G1, PCCB, CYP4Z2P, ZNF469, FAM234A, ARHGDIG, CYP4B1, RGS11, CDC14A,
KLHL36, FOXF1, ST6GALNAC5, FENDRR, NETO2, COTL1, PRR25, GNG13, MIR662, CHTF18, ZNHIT6, CYP4A22, TOX3, ELAVL4, CYP4Z1, RPUSD1, COL6A4P2, SPATA21, HP, HPR, FOXE3, FOXD2-AS1, FOXD2, CMPK1, USP10,
HSBP1, TAL1, PDZK1IP1, CLMB, MIR1910, LINC00853, STIL, GINS2, COX4I1, PABPN1L, TRAPPC2L, GSE1, NKD1, DHX38, CDT1, APRT, SCP2, HSDL1, DNAAF1, GALNS, OSGIN1, HSD17B2, SSX2IP, GNG5, RPF1,
MTHFSD, MCOLN2, FOXL1, FOXC2, FLJ30679, TXNL4B, LPAR3, CTBS, LINC01555, FAAHP1, MIR4796, IFT140, ARL6IP1, RPS15A, SLC6A2, LOC100129620, MPG, RNF166, SLC5A9, SKINT1L, LOC100129617, CES1P2, DNAJA2, SPATA31A1, CCDC154,
CLCN7, SNAI3, SNAI3-AS1, CTNND2, MIR4722, CTU2, MAGOH, CZIB, CPT2, VCAM1, LINC01349, FBXL16, CCN1, PRSS27, TEX38, EFCAB14-AS1, EFCAB14, DLGAP3, SMIM12, PDIA2, FLJ31662, FTO, GNAO1-AS1, OR2C1, MTRNR2L4,
ZNF174, ZSCAN32, NAA60, ZNF597, C16orf90, LOC283856, NHLRC4, MEAK7, LOC146513, TPPP, LINC00917, RBM15, LOC440600, MSLN, LOC729987, KCNA3, FRRS1, PRKACB, MIR137, MIR2682, SNORD60, MIR3180-5, RAB26, MIR4516, TENT4B
